mmu-miR-509-3p
Mus musculus, Enrichr library TargetScan microRNA 2017

Set type: predicted targets of a microRNA
Resource: http://www.targetscan.org/

Genes (1031):
2900026A02Rik, A1cf, Aass, Abat, Abca9, Abcc4, Dcc, Abcd2, Abhd13, Abhd5, Abi2, Acap2, Acbd5, Aco1, Acsl4, Actbl2, Acvr1c, Acvrl1, Adam22, Adamts2, Adamts3, Adamts5, Adamts1, Adamts9, Adcy1, Adcy2,
ADH1B, Afdn, Aff2, Ago4, Agpat5, Ahnak2, Aip, Ak4, Akt3, Alkbh8, Alox5ap, Angpt1, Angpt2, Angptl3, Ank, Ankfy1, Ankrd13c, Ano3, Anp32e, Anxa5, Aox1, Ap1g1, Apc, APCDD1L, Apobec2,
Apoo, Arfip2, Arhgap31, Arhgap33, Arhgef18, Arid5b, Armc7, ARMCX5-GPRASP2, Arrb1, Asb1, Asb14, Ascc3, Asgr2, Asprv1, Asxl2, Asz1, Atg14, Atg5, Atoh7, Atp10b, Atp11c, Atp13a3, Atp2a2, Atp2b4, Atp2c1,
Atp6v1a, Atp6v1c1, Atp7a, Atp8a1, Atxn7l1, Avpr1a, B3galnt2, B3gnt2, B4galt1, Baalc, Bace1, Bag5, Baiap2l1, Bbs9, Bcat1, Bcl2, Bcl2l11, Bdh1, Bgn, Bhlhe22, Blk, Bmal1, Bmf, Bmp1, Brdt,
Brms1l, Brwd3, Btaf1, Btbd9, Btla, Btn1a1, Btrc, C10ORF55, C11ORF53, C11ORF87, C16ORF46, C18ORF32, C1qtnf1, C21ORF91, C2cd2, C2ORF71, C5ORF15, C8ORF34, C9ORF170, Ca6, Cacna1c, Cacul1, Calcr, Caln1, Calu,
Camta1, Capn12, Carf, Casp6, Casp7, Cavin2, Cbl, Cbll1, Cbx3, Cby1, Ccdc178, Ccdc186, Ccdc82, Ccdc85c, Ccn1, Ccn4, Ccnt2, Cd274, Cd46, Cd59a, Cd6, Cd84, Cd8b1, Cdc42se2, Cdk2ap1,
Cdkn2b, Cdon, Cds1, Cdx1, Celf1, CENPS-CORT, Cep170b, Cep57, Cept1, Cfap77, Chd9, Chic1, Chit1, Chodl, Chrdl1, Chrna4, Chrna5, Chrna9, Chst3, Cldn16, Clic5, Cltc, Clybl, Cmtm4, Cmtm7,
Cnksr3, Cnr1, Cntrl, Col12a1, Commd2, Copb2, Coq10b, Corin, Cort, Cox15, Cox16, Cox20, Coxfa4, Cpa4, Cpeb3, Cplx1, Cpne3, Cpsf7, Cpvl, Creb3l1, Creb5, Crebbp, Crim1, Crot, Csgalnact2,
Csnk1g1, CTAGE1, Ctdspl, Ctdspl2, Ctnnd1, Ctnnd2, Ctns, Cul5, Cxcr1, Cyb5rl, Cyp1b1, Cytip, D630045J12Rik, Daam1, Dagla, Dcaf10, Dcaf12l2, Dclk1, Dcp1a, Dctn4, Dcx, Degs1, Dennd5b, Depdc1a, Deptor,
Dhx29, Diaph1, Dio2, Diras2, Disc1, Dlgap1, Dmc1, Dnajc13, Dnajc5, Dnajc8, Dsc2, Dtx3l, Dusp6, Dynap, E2f8, Echdc1, Ecm2, EDDM3A, Eddm3b, Edem3, Ednrb, Efhc1, Efnb3, Egr3, Eif2s2,
Eif3a, Eif4ebp2, Elf4, Elf5, En1, Enah, Endod1, Eogt, Epha1, Epha5, Epn3, Eppin, Eps8, Ereg, Erg, Ermp1, Ero1b, Esx1, Etv1, Exosc3, Extl1, Eya4, F13b, Faim2, Fam117b,
Fam120aos, Fam151b, Fam199x, Fam216b, Farp1, Faxc, Fbh1, Fbn1, Fbxw7, Fez2, Fgf12, Fgf13, Fktn, Fli1, Flrt2, Flvcr1, Fmn1, Fmo5, Fn1, Foxc1, Foxe1, Foxe3, Foxq1, Frem2, Frk,
Frmpd4, Frzb, Fscn3, Fstl1, Fuca1, Fut9, Fyb1, Rufy3, Fyco1, G3bp2, Gabra2, Gabra4, Gabrb2, Gabrg2, Gadl1, Gatc, Gclc, Gcsam, Gdf11, Gfap, Gfm2, Ggact, Ghr, Git2, Glis2, Glp1r,
Glra3, Gm14569, Gmfb, Gnal, Gngt2, Gnl1, Golph3, Gopc, Gorab, Gosr2, Gpa33, Gpd1l, Gpr137c, Gpr52, Gpr85, Gprasp2, Gramd1c, Grap, Grem1, Gria1, Grik2, Grik3, Grin2a, Grm1, Grm8,
Gsdma, Gsg1l, Gypa, Gzf1, Habp4, Havcr2, Hcn1, Hcn4, Hcrtr2, Heca, Hdc, Heg1, Hepacam, Herc4, Hes2, Hhat, Hhla1, HHLA2, Hjv, Hnrnpf, Hnrnpll, Hoxa7, Hpgds, Hs3st5, Hs6st2, Hsd17b12,
Hspa13, Hspb1, Htr1f, Ibtk, Ice2, Id4, Idh3a, Igf1, Igflr1, Igsf1, Ikzf2, Ikzf3, Il12b, Il16, Il17rd, Ina, Ino80, Ino80c, Insl5, Insr, Insyn2a, Ints10, Ints2, Ints4, Ipcef1,
Iqch, Iqsec1, Irak2, Irf2bp2, Isca2, Itga1, Itsn1, Jchain, Jdp2, Jph3, Kat6a, Katnal1, Kcmf1, Kcnab1, Kcnc1, Kcne2, Kcne4, Kcnj2, Kcnma1, Kcnn3, Kcnq3, Kcnq5, Kctd12, Kctd15, Kctd7,
Kdm1b, Kdm5d, Khnyn, KIAA1147, KIAA1211, Kif16b, Kif3b, Kif5b, Klf11, Klf12, Klf6, Klhl24, Klhl28, Klhl32, Klhl42, Klhl7, Klk10, Kmt2a, Kras, Krtap17-1, Krtap3-1, Krtap4-2, Lactb2, Larp1b, Lasp1,
Lca5, Lclat1, Limd1, Lin28b, Lin7a, Lin7c, LINC01565, Lmo3, Lmo4, Lmtk2, Lpar2, Lpcat2, Lrba, Lrrc15, Lrrc20, Lrrc4b, Lrrc8a, Lrrc8b, Lrrtm2, Lsm11, Luzp2, Macc1, Maco1, Magi3, Mal2,
Maml3, Man2a2, Manea, Map10, Map2, Map2k6, Map2k7, Map3k13, Map3k2, Map4k5, Map6d1, Map7d3, Marchf3, Masp1, Mbnl1, Mbnl3, Mboat1, Mcmbp, Mdfic, Mdh1b, Mdk, Med14, Med29, Mefv, Mettl8,
Mgrn1, Mia3, Mkrn3, Mmab, Mme, Mmp16, Mmp28, Mms22l, Mob1b, Mob4, Morf4l1, Mpp2, Mpped2, Mprip, Mpv17l, Mre11a, Mrgprx2, Mrps14, Ms4a14, MS4A6A, Msi2, Msl1, mt-Tp, Mtdh, Mtg2,
Mtmr4, Mtpap, Mxd3, Myof, Myoz3, Mypn, Myrf, N4bp1, N4bp2, Naa20, Naa25, Naa38, Nars2, Ncam1, Ncbp2, Nceh1, Nckap1l, Ndel1, Necab1, Nek7, Nemp2, Neto1, Neurod6, Nf1, Nfam1,
Nfia, Nfkbiz, Nfya, Nkrf, Nkx3-1, Nmt2, Nop10, NOTCH2NL, Nptn, Nr2c2, Nr2f2, Nr4a3, Nrp1, Nsd2, Nsf, Nsun4, Ntrk2, Nucks1, Nudt18, Nxpe3, Oas2, Olfm3, Opalin, Opcml, Or51d1,
Osbp, Osbpl6, Osbpl8, Otub2, Otud6b, P4ha1, Pabpc1l2a, Pabpc1l2b, Pak4, Pamr1, Pank1, Paqr8, Pard3b, Parm1, Parp8, Pate2, Pcbp2, Pcdh11x, PCDH11Y, Pcdh9, Pcdhb4, Pcdhb9, Pcdhga1, Pcdhga10, Pcdhga11,
Pcdhga12, Pcdhga2, Pcdhga3, Pcdhga4, Pcdhga5, Pcdhga6, Pcdhga7, Pcdhga8, Pcdhga9, Pcdhgb1, Pcdhgb2, PCDHGB3, Pcdhgb4, Pcdhgb5, Pcdhgb6, Pcdhgb7, Pcdhgc3, Pcdhgc4, Pcdhgc5, Pclo, Pcsk2, Pcyox1l, Pcyt1b, Pdcd2, Pde11a,
Pde4dip, Pde7a, Pdgfc, Pdgfd, Pdk3, Pdzd11, Pecam1, Peg10, Pex3, Pgr, Phc3, Pheta1, Phf14, Phf20l1, Phf24, Phf6, Phip, Phlda1, Phyh, Pi15, Pibf1, Picalm, Pik3cg, Pip4p2, Pirt,
Pkhd1, Pkn2, Plag1, Plagl1, Plcxd3, Plin1, Plp1, Plpbp, Plpp3, Pls1, Plxnc1, Pnpla8, Podnl1, Polr1f, POLR2J3, Polr3h, Porcn, Pou2af3, Pou2f1, Ppara, Ppargc1a, Ppfia2, Ppfibp1, Ppib, Ppic,
Ppp1r9b, PQLC2L, Prdm15, Prdm16, Prdm6, Prelp, Prg4, Prkaa2, Prkab2, Prkar2b, Pkd2, Prlhr, Prlr, Pros1, Prrg4, Psd3, Psmf1, Psrc1, Ptbp1, Ptbp2, Ptchd1, Pten, Ptgfr, Ptgr3, Ptpn11,
Ptpn3, Ptprd, Ptprm, Ptprr, Ptprt, Pwwp2a, Qki, Rab22a, Rab27b, Rab33b, Rab35, Rab3b, Rab5c, Rabgap1, Rad18, Rad23b, Rag2, Ranbp10, Ranbp9, Rap1gap2, Rarb, Rasal3, Rasd1, Rasgef1c, Rasgrf1,
Rasgrp3, Rassf5, Rb1, Rbm24, Rbms2, Rbpjl, Rc3h1, Dsc1, Rdh10, Rdx, Rffl, Rfxap, Rgn, Rgs13, Rhobtb1, Rhobtb3, Rhot1, Rims1, Ripply1, Rit2, Rlim, Rnasel, Rnf111, Rnf144b, Rnf38,
Robo1, Rpgrip1l, Rpl37, Rpl39, Rps20, Rps24, Rps25, Rps6kb1, Rptn, Rptor, Rraga, Rrbp1, Rreb1, Rs1, Rsph1, Rtl4, Rtl6, Rtn1, Rubcn, Rundc3b, Ryr3, S2bpcox16, Samd10, Samd5, Sap18,
Sash1, Scai, Scrn1, Scube2, Scyl2, Sdc2, Sdcbp2, Sdhc, Sec11a, Sec14l3, Sec31a, Sec61a2, Sema3a, Sema4d, Sema5a, Serf2, Serp1, Serpinh1, Sertad2, Sesn2, Setbp1, Setdb1, Sfrp4, Sfta3, Sftpa1,
Sgcd, Sgtb, Sh2d5, Sh3bp2, Sh3tc2, Sh3yl1, Shisa2, Shisa6, Shisal1, SIAH1, Sik2, Slc10a7, Slc14a1, Slc15a5, Slc1a4, Slc22a3, Slc25a18, Slc25a40, Slc26a7, Slc28a3, Slc2a2, Slc31a1, Slc39a10, Slc39a11, Slc39a4,
Slc39a9, Slc44a5, Slc4a7, Slc5a3, Slc60a1, Slc7a11, Slc8a2, Slitrk1, Slitrk4, Slitrk6, Smad2, Smc1a, Smc6, SMIM21, Sntb2, Snx18, Snx30, Sobp, Socs3, Socs4, Sox11, Spata18, Spata2l, Spata46, Spats2l,
Spg21, Sphkap, Spon1, Spred2, Sprr2g, Spry2, Spry4, Sptlc2, Srcin1, Sri, Srr, Srsf1, Ssh2, St6galnac6, St7l, St8sia1, St8sia2, St8sia4, Stag2, STAG3L4, Stap1, Stc1, Steap2, Stimate, Stk3,
Stk38l, Stk39, Stmn3, Stra6, Strbp, Strn, Styx, Sucla2, Suco, Sufu, Sun3, Susd6, Suv39h1, Sv2b, Syde2, Synpo2, Synpr, Syt2, Szrd1, Tac4, Taf8, Tal1, Tank, Tars1, Tbc1d10c,
Tbl2, Tbx19, Tbx4, Tenm1, Tet3, Tex15, Tfap2c, Tfdp1, Thap1, Thsd4, Tifa, Timm21, Tle3, Tm2d1, Tmed10, Tmem120a, Tmem132c, Tmem135, Tmem154, TMEM155, Tmem215, Tmem218, Tmem229a, Tmem236, Tmem26,
Tmem45b, Tmem65, Tmem68, Tmod2, Tmppe, Tmprss13, Tmx3, Tnfaip8, Tnfrsf19, Tnfsf10, Tnfsf15, Tom1l1, Tor1aip2, Tpcn2, Tpd52l1, TPD52L3, Tph1, Tpr, Trappc3l, Trem2, Triap1, Trib2, Trim14, Trim25, Trio,
Trip13, Trmt10a, Tsc1, Tsfm, Tshr, Tshz2, Tspan3, Tspan6, Tspyl5, Ttc14, Ttc19, Ttc39b, Ttc7, Txnl4a, Ube2j2, Ube2ql1, Ube2z, Ubn2, Ubr7, Uggt1, Ulk3, Unc13a, Unc5c, Uprt, Uqcrb,
Usf3, Usp1, Usp37, Vamp7, Vapb, Vat1l, Vdr, Vgll3, Virma, Vsig1, Vta1, Vwc2, Wasf2, Wasl, Wdr20, Wdr72, Wipf2, Wnk3, Wrn, Wscd1, Wt1, Xpo4, Xrra1, Yme1l1, Ythdf3,
Zbed4, Zbtb41, Zc3h12b, Zdhhc3, Zfhx3, Zfhx4, Zfp202, Zfp276, Zfp28, Zfp629, Zfp652, Zfp655, Zfp74, Zfp770, Zfyve16, Zhx3, Zkscan1, Zkscan4, Zmym2, Zmym4, ZNF248, ZNF345, ZNF397, ZNF558, ZNF793,
Zpld1, ZSCAN16, Zxda
